HIC1 human
Homo sapiens, Enrichr library TRRUST Transcription Factors 2019

Set type: curated targets of a transcription factor
Resource: https://www.grnpedia.org/trrust/

Genes (9):
EPHA2, ACKR3, VLDLR, MYC, SIRT1, LRP8, E2F1, STAT3, VEGFA
